Organism: Arabidopsis thaliana
Source: Gene Ontology annotations
Aspect: molecular function
Evidence codes: IDA direct assay; IEA electronic annotation; ISS sequence or structural similarity

Genes annotated directly (5):
- AT-HF (HIS HF): enables, IEA
- AT1G55090 (carbon-nitrogen hydrolase family protein): enables, IEA
- AT3G25660 (Amidase family protein): enables, IEA
- CARA (carbamoyl phosphate synthetase A): enables, ISS; IEA
- PDX2 (pyridoxine biosynthesis 2): enables, IDA PMID:17468224; IEA; ISS PMID:16157873

GO term: glutaminase activity
Catalysis of the reaction: L-glutamine + H2O = L-glutamate + NH4+.
Identifier: GO:0004359
Parent terms: is a hydrolase activity, acting on carbon-nitrogen (but not peptide) bonds, in linear amides
